Organism: Homo sapiens
Source: miEAA, SM2miR mature

microRNAs (1):
hsa-miR-181a-5p

microRNA set: Adriamycin
